EPILEPTIC ENCEPHALOPATHY, EARLY INFANTILE, 1
Homo sapiens, DisGeNET, curated associations

UMLS: C3463992
Class: Disease or Syndrome

Associated genes (6):
- ARX (aristaless related homeobox): score 0.70; CLINGEN, CTD, GENOMICS_ENGLAND, UNIPROT; 12 papers
- GNAO1 (G protein subunit alpha o1): score 0.40; CLINGEN; 13 papers
- DNM1 (dynamin 1): score 0.30; CLINGEN; 10 papers
- SCN1A (sodium voltage-gated channel alpha subunit 1): score 0.30; CLINGEN; 2 papers
- SIK1 (salt inducible kinase 1): score 0.30; CLINGEN; 2 papers
- HCN1 (hyperpolarization activated cyclic nucleotide gated potassium channel 1): score 0.30; CTD; 1 papers
